Cell type: Fibroblast, Intestine, Colorectal Cancer
Species: Mus musculus
Database: CellMarker 2.0
Cell Ontology: CL:0000057
Papers: The Origin and Contribution of Cancer-Associated Fibroblasts in Colorectal Carcinogenesis. Gastroenterology 2021 (PMID 34883119)
Tissue: Intestine
Condition: Colorectal Cancer

Marker genes (3):
- Fap (fibroblast activation protein): experiment (PMID 34883119)
- Acta2 (actin alpha 2, smooth muscle, aorta): experiment (PMID 34883119)
- Grem1 (gremlin 1, DAN family BMP antagonist): experiment (PMID 34883119)
